MP:0004443 absent supraoccipital bone
Mus musculus, Enrichr library MGI Mammalian Phenotype 2017

Set type: genes associated with a phenotype

Genes (9):
Prrx1, Gbx2, Gtf2ird1, Scube1, Hhat, Wdr19, Nkx3-2, Apaf1, Lmx1b
